Relations of Homo sapiens KANK3 in MSigDB transcription factor motif sets, through Pathway Commons

KANK3 has its expression controlled by MAZ; SP1; TCF3.